Disease: cone-rod dystrophy 11
Species: Xenopus tropicalis
Database: Alliance of Genome Resources disease annotations
Description: A cone-rod dystrophy that has material basis in heterozygous mutation in the RAX2 gene on chromosome 19p13.
Identifier: DOID:0111018
Synonyms: CORD11
Parent terms: is a cone-rod dystrophy; is a retinitis pigmentosa
Evidence codes: IEA electronic annotation

Associated genes (1):
- rax2 (retina and anterior neural fold homeobox 2): implicated via orthology, IEA based on RAX2 (Hsa)
